# GDI1

Organism: Homo sapiens
Source: miEAA, NPInter mature

microRNAs (73):
hsa-miR-2278 hsa-miR-624-3p hsa-miR-1468-5p hsa-miR-1205 hsa-miR-1271-5p hsa-miR-519e-3p hsa-miR-608 hsa-miR-625-3p hsa-miR-3145-3p hsa-miR-3150a-3p hsa-miR-514b-3p hsa-miR-762 hsa-miR-380-3p hsa-miR-1260b hsa-miR-298 hsa-miR-450b-3p hsa-miR-181d-5p hsa-miR-1267 hsa-miR-940 hsa-miR-92a-2-5p hsa-miR-4271 hsa-miR-513c-5p hsa-miR-1207-3p hsa-miR-891b hsa-miR-484
hsa-miR-939-5p hsa-miR-617 hsa-miR-181a-3p hsa-miR-1286 hsa-miR-515-3p hsa-miR-140-3p hsa-miR-665 hsa-miR-1306-3p hsa-miR-29b-2-5p hsa-miR-193b-3p hsa-miR-96-3p hsa-miR-182-3p hsa-miR-181c-3p hsa-miR-571 hsa-miR-1972 hsa-miR-363-3p hsa-miR-555 hsa-miR-1237-3p hsa-miR-1912-3p hsa-miR-589-3p hsa-miR-24-2-5p hsa-miR-224-3p hsa-miR-4310 hsa-miR-342-3p hsa-miR-631
hsa-miR-338-3p hsa-miR-637 hsa-miR-1260a hsa-miR-3155a hsa-miR-4291 hsa-miR-1321 hsa-miR-602 hsa-miR-1272 hsa-miR-194-3p hsa-miR-183-3p hsa-miR-1293 hsa-miR-1275 hsa-miR-486-3p hsa-miR-181b-5p hsa-miR-4284 hsa-miR-107 hsa-miR-103a-2-5p hsa-miR-1224-3p hsa-miR-563 hsa-miR-3170 hsa-miR-4278 hsa-miR-30b-3p hsa-miR-4259
